Organism: Bos taurus
Source: Gene Ontology annotations
Aspect: biological process
Evidence codes: IEA electronic annotation; ISS sequence or structural similarity

Genes annotated directly (2):
- DSP (desmoplakin): involved in, IEA
- PKP3 (plakophilin 3): involved in, ISS

Further genes annotated to more specific terms (6):
DSG3, DSC1, SNAI2, PKP1, CDH1, JUP

GO term: desmosome organization
A process that is carried out at the cellular level which results in the assembly, arrangement of constituent parts, or disassembly of a desmosome. A desmosome is a patch-like intercellular junction found in vertebrate tissues, consisting of parallel zones of two cell membranes, separated by an space of 25-35 nm, and having dense fibrillar plaques in the subjacent cytoplasm.
Identifier: GO:0002934
Parent terms: is a cell-cell junction organization
Child terms with annotated genes: desmosome assembly (5); desmosome maintenance (2); desmosome disassembly (1)
